# LY-2090314

Organism: Homo sapiens
Source: DGIdb

Targets (26):
- PIM3 (Pim-3 proto-oncogene, serine/threonine kinase): DTC
- PIM1 (Pim-1 proto-oncogene, serine/threonine kinase): DTC
- STK17A (serine/threonine kinase 17a): DTC
- GSK3B (glycogen synthase kinase 3 beta): inhibitor; ChEMBL
- PRKAA1 (protein kinase AMP-activated catalytic subunit alpha 1): DTC
- CDK2 (cyclin dependent kinase 2): DTC
- LCK (LCK proto-oncogene, Src family tyrosine kinase): DTC
- CAMK2B (calcium/calmodulin dependent protein kinase II beta): DTC
- CLK2 (CDC like kinase 2): DTC
- GSK3A (glycogen synthase kinase 3 alpha): inhibitor; ChEMBL
- PRKCD (protein kinase C delta): DTC
- CDK1 (cyclin dependent kinase 1): DTC
- PDPK1 (3-phosphoinositide dependent protein kinase 1): DTC
- DYRK1A (dual specificity tyrosine phosphorylation regulated kinase 1A): DTC
- CAMK2D (calcium/calmodulin dependent protein kinase II delta): DTC
- PKN2 (protein kinase N2): DTC
- TAOK1 (TAO kinase 1): DTC
- SLK (STE20 like kinase): DTC
- CAMK2G (calcium/calmodulin dependent protein kinase II gamma): DTC
- STK3 (serine/threonine kinase 3): DTC
- PRKCG (protein kinase C gamma): DTC
- CDK5 (cyclin dependent kinase 5): DTC
- SRPK1 (SRSF protein kinase 1): DTC
- MARK3 (microtubule affinity regulating kinase 3): DTC
- CLK4 (CDC like kinase 4): DTC
- RPS6KA3 (ribosomal protein S6 kinase A3): DTC
